Organism: Candidozyma auris
Source: Gene Ontology annotations
Aspect: molecular function
Evidence codes: IEA electronic annotation

Genes annotated directly (1):
- CJI97_003839: enables, IEA

GO term: cytidine deaminase activity
Catalysis of the reaction: cytidine + H+ + H2O = uridine + NH4 and deoxycytidine + H+ + H2O = deoxyuridine + NH4+.
Identifier: GO:0004126
Synonyms: (deoxy)cytidine deaminase activity
Parent terms: is a hydrolase activity, acting on carbon-nitrogen (but not peptide) bonds, in cyclic amidines; is a deaminase activity
